# mmu-miR-540-3p

Organism: Mus musculus
Source: DIANA-TarBase v9

Targets supported by HITS-CLIP (8):
Adam9, Phf13, Zfp800, Gmip, Cnot10, Pbx2, Maoa, Ncoa2
